Organism: Drosophila melanogaster
Source: TransmiR v3, ChIP-seq

Level 1: binding at a predicted promoter (170):
dme-mir-2a-2, dme-mir-2a-1, dme-mir-9379, dme-mir-303, dme-mir-4912, dme-mir-1013, dme-mir-4918, dme-mir-4975, dme-mir-184, dme-mir-315, dme-mir-4974, dme-mir-9388, dme-mir-125, dme-mir-997, dme-mir-308, dme-mir-965, dme-mir-9370, dme-mir-iab-8, dme-mir-4969, dme-mir-13b-2, dme-mir-4964, dme-mir-1001, dme-mir-2496, dme-mir-4956, dme-mir-967,
dme-mir-9372, dme-mir-92a, dme-mir-193, dme-mir-11, dme-mir-2b-2, dme-mir-4963, dme-mir-4977, dme-mir-991, dme-mir-3641, dme-mir-92b, dme-mir-4948, dme-mir-12, dme-mir-9385, dme-mir-4954, dme-mir-9378, dme-mir-4968, dme-mir-79, dme-mir-252, dme-mir-190, dme-mir-9381, dme-mir-33, dme-mir-1007, dme-mir-986, dme-mir-980, dme-mir-9373,
dme-mir-4980, dme-mir-10404, dme-mir-2495, dme-mir-998, dme-mir-4981, dme-mir-4914, dme-mir-2535b, dme-mir-1000, dme-mir-929, dme-mir-2500, dme-mir-4913, dme-mir-9380, dme-mir-1003, dme-mir-277, dme-mir-9382, dme-mir-2498, dme-mir-282, dme-mir-966, dme-mir-4942, dme-mir-3642, dme-mir-9383, dme-mir-1015, dme-mir-994, dme-mir-1009, dme-mir-100,
dme-mir-iab-4, dme-mir-992, dme-mir-276a, dme-mir-310, dme-mir-2497, dme-mir-4958, dme-mir-311, dme-mir-4971, dme-mir-7, dme-mir-9375, dme-mir-1005, dme-mir-14, dme-mir-305, dme-mir-279, dme-mir-2282, dme-mir-4909, dme-mir-4945, dme-mir-4940, dme-mir-283, dme-mir-306, dme-mir-278, dme-mir-2b-1, dme-mir-4965, dme-mir-1010, dme-mir-970,
dme-mir-34, dme-mir-3645, dme-mir-307a, dme-mir-2491, dme-let-7, dme-mir-999, dme-mir-4949, dme-mir-4978, dme-mir-2493, dme-mir-989, dme-mir-2494, dme-mir-87, dme-mir-8, dme-mir-313, dme-mir-9b, dme-mir-10, dme-mir-4957, dme-mir-2501, dme-mir-4960, dme-mir-1008, dme-mir-9c, dme-mir-993, dme-mir-995, dme-mir-2492, dme-mir-4919,
dme-mir-4943, dme-mir-11182, dme-mir-4910, dme-mir-4961, dme-mir-4970, dme-mir-1012, dme-mir-281-2, dme-mir-281-1, dme-mir-3643, dme-mir-4959, dme-mir-9371, dme-mir-318, dme-mir-1006, dme-mir-4983, dme-mir-2281, dme-mir-2279, dme-mir-4962, dme-mir-4985, dme-mir-4955, dme-mir-988, dme-mir-31a, dme-mir-4944, dme-mir-4911, dme-mir-304, dme-mir-982,
dme-mir-1016, dme-mir-4951, dme-mir-275, dme-mir-2283, dme-mir-9377, dme-mir-4984, dme-mir-3644, dme-mir-9374, dme-mir-317, dme-mir-375, dme-mir-312, dme-mir-2489, dme-mir-4987, dme-mir-4972, dme-mir-4952, dme-mir-4953, dme-mir-4946, dme-mir-9384, dme-mir-4967, dme-mir-996

Transcription factor: DnaJ-1 (DnaJ-like-1)
